Curated Gene Ontology annotations of one organism
Evidence codes: IDA direct assay; ISS sequence or structural similarity

proteolysis (biological process, GO:0006508)
- P83654 (Ervatamin-C): involved in, IDA PMID:9836431

extracellular region (cellular component, GO:0005576)
- A5YVK8 (Ervatamin-A): located in, ISS
- A8DS38 (Ervatamin-C): located in, ISS

cysteine-type endopeptidase activity (molecular function, GO:0004197)
- P83654: enables, IDA PMID:9836431

Organism: Tabernaemontana divaricata
